Eisenmenger Complex
Homo sapiens, Rat Genome Database disease ontology annotations

A condition associated with VENTRICULAR SEPTAL DEFECT and other congenital heart defects that allow the mixing of pulmonary and systemic circulation, increase blood flow into the lung, and subsequent responses to low oxygen in blood. This complex is characterized by progressive PULMONARY HYPERTENSION; HYPERTROPHY of the RIGHT VENTRICLE; CYANOSIS; and ERYTHROCYTOSIS.

Identifier: DOID:9004363
Synonyms: Eisenmenger's Complex; Eisenmenger's Syndrome; Eisenmengers Complex; Eisenmengers Syndrome; Eisenmenger Syndrome
Parent terms: is a congenital heart disease
Evidence codes: IEP expression pattern

Genes annotated directly (1):
- NPPB (natriuretic peptide B): disease progression, IEP PMID:22397941
